# cation binding

Organism: Bos taurus
Source: Gene Ontology annotations
Aspect: molecular function
Further genes annotated only to more specific terms: 2060
Evidence codes: IEA electronic annotation; ISS sequence or structural similarity

Binding to a cation, a charged atom or group of atoms with a net positive charge.

Genes annotated directly (1):
- PARN (poly(A)-specific ribonuclease): enables, ISS

Genes annotated directly: enables, IEA (14):
- AMY2B (amylase, alpha 2B (pancreatic))
- GBE1 (1,4-alpha-glucan branching enzyme 1)
- ILKAP (ILK associated serine/threonine phosphatase)
- LOC539383 (alpha-amylase 2B)
- PDP1 (pyruvate dehydrogenase phosphatase catalytic subunit 1)
- PDP2 (pyruvate dehydrogenase phosphatase catalytic subunit 2)
- PPM1A (protein phosphatase, Mg2+/Mn2+ dependent 1A)
- PPM1B (protein phosphatase, Mg2+/Mn2+ dependent 1B)
- PPM1D (protein phosphatase, Mg2+/Mn2+ dependent 1D)
- PPM1E (protein phosphatase, Mg2+/Mn2+ dependent 1E)
- PPM1F (protein phosphatase, Mg2+/Mn2+ dependent 1F)
- PPM1G (protein phosphatase, Mg2+/Mn2+ dependent 1G)
- PPM1K (protein phosphatase, Mg2+/Mn2+ dependent 1K)
- PPM1L (protein phosphatase, Mg2+/Mn2+ dependent 1L)

Identifier: GO:0043169
Parent terms: is a ion binding
Child terms with annotated genes: AMP binding (7); glycine binding (8); spermidine binding (1); thiamine binding (1); thiamine pyrophosphate binding (8); phosphatidylcholine binding (16); choline binding (1); arginine binding (3); dopamine binding (5); acetylcholine binding (4); metal ion binding (1990); serotonin binding (10); epinephrine binding (5); norepinephrine binding (4); L-leucine binding (3); serine binding (1); L-tyrosine binding (2); S-adenosyl-L-methionine binding (16)
